Organism: Caenorhabditis elegans
Source: Gene Ontology annotations
Aspect: biological process
Evidence codes: IMP mutant phenotype

Genes annotated directly (1):
- gale-1 (UDP-glucose 4-epimerase): involved in, IMP PMID:25298520

Further genes annotated to more specific terms (2):
pdi-6 nck-1

GO term: negative regulation of endoplasmic reticulum unfolded protein response
Any process that stops, prevents or reduces the frequency, rate or extent of endoplasmic reticulum unfolded protein response.
Identifier: GO:1900102
Synonyms: down regulation of endoplasmic reticulum unfolded protein response; down regulation of ER unfolded protein response; down regulation of erUPR; down-regulation of endoplasmic reticulum unfolded protein response; down-regulation of ER unfolded protein response; down-regulation of erUPR
Parent terms: is a regulation of endoplasmic reticulum unfolded protein response; is a negative regulation of intracellular signal transduction; is a negative regulation of response to endoplasmic reticulum stress
Regulates: negatively regulates endoplasmic reticulum unfolded protein response
Child terms with annotated genes: negative regulation of IRE1-mediated unfolded protein response (1); negative regulation of PERK-mediated unfolded protein response (1)
